Organism: Homo sapiens
Source: Harmonizome dataset GO Biological Process Annotations 2025
Set type: biological process
Association: gene-biological process associations from curated gene annotations
Measurement: association by literature curation

Genes (32):
- HSPD1 (heat shock protein family D (Hsp60) member 1)
- SPACA3 (sperm acrosome associated 3)
- TNIP2 (TNFAIP3 interacting protein 2)
- NR1H3 (nuclear receptor subfamily 1 group H member 3)
- PJA2 (praja ring finger ubiquitin ligase 2)
- PLA2G10 (phospholipase A2 group X)
- CALHM2 (calcium homeostasis modulator family member 2)
- ZC3H12A (zinc finger CCCH-type containing 12A)
- CD74 (CD74 molecule)
- BPI (bactericidal permeability increasing protein)
- IL6 (interleukin 6)
- CD200 (CD200 molecule)
- SHPK (sedoheptulokinase)
- LRFN5 (leucine rich repeat and fibronectin type III domain containing 5)
- TLR6 (toll like receptor 6)
- IL33 (interleukin 33)
- MCUB (mitochondrial calcium uniporter dominant negative subunit beta)
- S100A9 (S100 calcium binding protein A9)
- MYO18A (myosin XVIIIA)
- GPR137B (G protein-coupled receptor 137B)
- MFHAS1 (multifunctional ROCO family signaling regulator 1)
- WNT5A (Wnt family member 5A)
- THBS1 (thrombospondin 1)
- IL31RA (interleukin 31 receptor A)
- TLR4 (toll like receptor 4)
- KARS1 (lysyl-tRNA synthetase 1)
- SPHK1 (sphingosine kinase 1)
- FAM76B (family with sequence similarity 76 member B)
- IRGM (immunity related GTPase M)
- FCGR2B (Fc gamma receptor IIb)
- LBP (lipopolysaccharide binding protein)
- CEBPA (CCAAT enhancer binding protein alpha)

Gene list: regulation of macrophage activation
Any process that modulates the frequency or rate of macrophage activation. (Gene Ontology, GO_0043030)
Link: http://amigo.geneontology.org/amigo/term/GO:0043030
